localization within membrane
Schizosaccharomyces pombe, Gene Ontology annotations

Any process in which a substance or cellular entity, such as a protein complex or organelle, is transported to, and/or maintained in, a specific location within a membrane.

Identifier: GO:0051668
Synonyms: establishment and maintenance of localization in membrane; establishment and maintenance of position in membrane; localisation within membrane; localization to membrane
Parent terms: is a cellular localization
Child terms with annotated genes: protein localization to membrane (41); establishment of protein localization to membrane (93); vesicle-mediated transport to the plasma membrane (34); lipid droplet localization to prospore membrane leading edge (3)
Aspect: biological process
Evidence codes: IEA electronic annotation

Genes annotated directly (1):
- ptb1 (geranylgeranyltransferase type 2 beta subunit Ptb1): involved in, IEA

Further genes annotated to more specific terms (123):
akr1, apl2, apl4, apm1, atg24, atg2402, bch1, bcs1, bet4, btf3, cdc42, cfr1, chc1, cox18, cpp1, cta4, cwg2, cwp1, dnf1, egd2, emc1, emc10, emc3, emc4, emc5,
emc6, emc7, emp70, erf2, erf4, fhn1, gea1, get1, get2, get3, get4, gpp74, grp1, grp2, mba1, mcp4, mdm10, mdm12, meu14, mim1, mim2, mmm1, mrs6, mtx1, mtx2,
mug27, myo52, myr1, nup155, nup44, oca3, oxa101, oxa102, pat10, pex16, pex19, pex3, pfa3, pfa5, pof6, rga7, sam50, sbh1, sec15, sec18, sec61, sec6102, sec62, sec63, sec65,
sec66, sec67, sec8, sgt2, shr3, sil1, snd2, snd301, snd302, snx3, SPOM_SPAC4H3.01, SPOM_SPBC1271.05C, SPOM_SPBC2G5.01, SPOM_SPBC3E7.11C, SPOM_SPBC887.12, SPOM_SPBP4H10.12, sro7, srp101, srp102, srp14, srp21, srp54, srp68, srp72, sss1,
ste24, swf1, tim10, tim23, tim9, tom20, tom40, tom5, tom6, tom7, tom70, trs120, vas2, vps17, vps26, vps29, vps35, vps5, vps52, vps54, ypt2, ypt3, yta4
